GO term: protein transporter activity
Species: Saccharomyces cerevisiae S288C
Database: Gene Ontology annotations
Description: Directly binding to a specific protein and delivering it to a specific cellular location.
Identifier: GO:0140318
Parent terms: is a transporter activity
Child terms with annotated genes: transmembrane protein transporter activity (37)
Aspect: molecular function
Evidence codes: IDA direct assay

Genes annotated directly (2):
- PEX1 (AAA family ATPase peroxin 1): enables, IDA (has input PEX5) PMID:26066397; IDA (has input PEX5) PMID:26170309; IDA (has input PEX5) PMID:29321502
- PEX6 (AAA family ATPase peroxin 6): enables, IDA (has input PEX5) PMID:26066397; IDA (has input PEX5) PMID:26170309; IDA PMID:29321502

Complexes and other annotated entities (1):
- TIM9-TIM10 mitochondrial intermembrane space protein transporter complex: enables, IDA PMID:19037698

Further genes annotated to more specific terms (37):
ACL4, BCS1, GET1, GET2, HSP104, KAR2, PEX10, PEX12, PEX13, PEX14, PEX17, PEX2, SAM50, SBH1, SEC61, SEC62, SEC63, SEC66, SEC72, SSH1, SSS1, TIM12, TIM17, TIM18, TIM22,
TIM23, TIM50, TIM54, TOM20, TOM22, TOM40, TOM5, TOM6, TOM7, TOM70, TOM71, WSC4
